Set: Fuchs' Heterochromic Cyclitis
Species: Homo sapiens
Database: Harmonizome dataset DisGeNET Gene-Disease Associations
Link: https://www.disgenet.org/browser/0/1/0/C0016782
Set type: disease
Association: gene-disease associations curated from genetic association studies
Measurement: genetic association by data aggregation from genome-wide association and other genetic association studies

Genes (11):
FUS, RTCA, VEGFA, TNF, CXCL8, MMP9, TNFAIP3, CCL2, CD28, IL10, ETS1
